acetylpyruvate hydrolase activity
Escherichia coli K-12, Gene Ontology annotations

Catalysis of the reaction: acetylpyruvate + H2O = acetate + H+ + pyruvate.

Identifier: GO:0018773
Parent terms: is a hydrolase activity, acting on carbon-carbon bonds, in ketonic substances
Aspect: molecular function
Evidence codes: IBA biological aspect of ancestor

Genes annotated directly (1):
- ycgM (oxaloacetate tautomerase): enables, IBA
